microRNA family: miR-431-5p
Species: Homo sapiens
Database: TargetScan Human 7.2
Method: predicted from conserved seed matches in 3' UTRs; 8mer sites are usually the strongest, then 7mer-m8 and 7mer-A1

Predicted targets whose best site is 7mer-a1 (35):
AIFM1, ARHGEF40, CCDC120, CCDC88A, CCSER2, CFAP97D1, DAB2IP, EYA4, FLJ13224, FOCAD, HNRNPDL, IRF2BP2, MEFV, MLXIP, MTCL3, NOX5, NSG2, NUCLEOLIN, PARVA, PCGF3, PCNP, PIGV, PRKD1, PTCHD1, RAB5B,
RBM48, RUBCN, SIN3A, SLX4IP, SMURF2, STX7, TAF1D, TBPL1, THRB, TTC39A

Predicted targets whose best site is 7mer-m8 (64):
- TBC1D10C (TBC1 domain family member 10C)
- HCN1 (hyperpolarization activated cyclic nucleotide gated potassium channel 1)
- DIRAS2 (DIRAS family GTPase 2)
- CDK14 (cyclin dependent kinase 14)
- KLF12 (KLF transcription factor 12)
- SMAD4 (SMAD family member 4)
- CELF2 (CUGBP Elav-like family member 2)
- AKAP12 (A-kinase anchoring protein 12)
- SORL1 (sortilin related receptor 1)
- TAOK1 (TAO kinase 1)
- SLC35B3 (solute carrier family 35 member B3)
- PPIC (peptidylprolyl isomerase C)
- ALG9 (ALG9 alpha-1,2-mannosyltransferase)
- MARCHF6 (membrane associated ring-CH-type finger 6)
- GATA6 (GATA binding protein 6)
- RPS15A (ribosomal protein S15a)
- COG1 (component of oligomeric golgi complex 1)
- STX5 (syntaxin 5)
- KDM5A (lysine demethylase 5A)
- CASTOR2 (cytosolic arginine sensor for mTORC1 subunit 2)
- TBC1D12 (TBC1 domain family member 12)
- N4BP1 (NEDD4 binding protein 1)
- C1orf94 (chromosome 1 open reading frame 94)
- SPATS2 (spermatogenesis associated serine rich 2)
- COL12A1 (collagen type XII alpha 1 chain)
- AMIGO1 (adhesion molecule with Ig like domain 1)
- PTPRF (protein tyrosine phosphatase receptor type F)
- LAMP5 (lysosome associated membrane protein 5)
- YLPM1 (YLP motif containing 1)
- MOCS1 (molybdenum cofactor synthesis 1)
- NOL4L (nucleolar protein 4 like)
- NRG2 (neuregulin 2)
- RNFT2 (ring finger protein, transmembrane 2)
- BTF3L4 (basic transcription factor 3 like 4)
- HHIP (hedgehog interacting protein)
- KIAA1549 (KIAA1549)
- LPP (LIM domain containing preferred translocation partner in lipoma)
- CLTC (clathrin heavy chain)
- MSI2 (musashi RNA binding protein 2)
- LAMC2 (laminin subunit gamma 2)
- RAB4B (RAB4B, member RAS oncogene family)
- LDB3 (LIM domain binding 3)
- BTBD1 (BTB domain containing 1)
- EIF4E (eukaryotic translation initiation factor 4E)
- FBXO32 (F-box protein 32)
- ASXL2 (ASXL transcriptional regulator 2)
- ZEB1 (zinc finger E-box binding homeobox 1)
- KDM7A (lysine demethylase 7A)
- BRPF3 (bromodomain and PHD finger containing 3)
- DST (dystonin)
- LINC02873 (long independently transcribed non-coding RNA 2873)
- CNTD1 (cyclin N-terminal domain containing 1)
- TCF7L1 (transcription factor 7 like 1)
- CDPF1 (cysteine rich DPF motif domain containing 1)
- TOR2A (torsin family 2 member A)
- ROCK1 (Rho associated coiled-coil containing protein kinase 1)
- XIAP (X-linked inhibitor of apoptosis)
- RIPOR2 (RHO family interacting cell polarization regulator 2)
- TTC33 (tetratricopeptide repeat domain 33)
- NKX6-1 (NK6 homeobox 1)
- HAUS5 (HAUS augmin like complex subunit 5)
- TMEM200B (transmembrane protein 200B)
- PPP2CA (protein phosphatase 2 catalytic subunit alpha)
- CHST2 (carbohydrate sulfotransferase 2)

Predicted targets whose best site is 8mer (70):
AGO1, AKAP1, ALG8, ANKH, ANKRD52, ATP2B1, ATP6V0E1, C4orf54, CA1, CC2D1B, CCSAP, CD34, CEP135, CEP72, CHODL, DAAM1, DLX3, DPY19L3, DSCR4, DYRK2, EPB41L1, FADS6, FBXO40, FPGT, GFPT1,
GLIS2, GMFB, HIPK3, LEMD3, LGALS8, LHX8, LRP10, LYPD6, MDGA2, MEIS1, NCBP3, NETO1, NFATC2, NR3C2, NRXN3, PBOV1, PITPNA, PPIL6, RBBP9, RBPMS, SELENOT, SERTM1, SLC25A53, SLC71A2, SLC7A11,
SMARCA5, SMURF1, SOCS6, SORCS1, SPATA8, SPRED3, SRPX2, ST3GAL6, STK16, STT3B, SYNGR3, SYT14, TRIM39, U2SURP, UBE2D1, UBIAD1, WDR55, ZBED3, ZNF280C, ZNF644
